Organism: Rattus norvegicus
Source: PANTHER Pathway, Enrichment Map gene sets
Note: members projected from human orthologs

Genes (1):
Sugct

Pathway: Coenzyme A linked carnitine metabolism
Identifier: P02732
